# retinoid metabolic process

Organism: Homo sapiens
Source: Harmonizome dataset GO Biological Process Annotations 2025
Set type: biological process
Association: gene-biological process associations from curated gene annotations
Measurement: association by literature curation

The chemical reactions and pathways involving retinoids, any member of a class of isoprenoids that contain or are derived from four prenyl groups linked head-to-tail. Retinoids include retinol and retinal and structurally similar natural derivatives or synthetic compounds, but need not have vitamin A activity. (Gene Ontology, GO_0001523)

Genes (65):
ABCA4, ADH1A, ADH1B, ADH1C, ADH6, ADH7, AKR1B1, AKR1B10, AKR1C1, AKR1C3, AKR1C4, ALDH1A1, ALDH1A2, ALDH1A3, ALDH8A1, AWAT2, BCO1, BCO2, C1D, CYP1A1, CYP1A2, CYP1B1, CYP26A1, CYP26B1, CYP27C1,
CYP2C18, CYP2C8, CYP2S1, CYP3A4, CYP3A5, CYP3A7-CYP3A51P, CYP4V2, DHRS3, DHRS4, DHRS4L2, DHRS9, HSD17B6, LOC107987479, LRAT, LRP2, LRP8, PLB1, RARRES2, RBP1, RBP3, RBP4, RDH10, RDH11, RDH12, RDH13,
RDH16, RDH5, RDH8, RETSAT, RIMBP2, RLBP1, RPE65, SCPEP1, SDR16C5, SDR9C7, UGT1A1, UGT1A3, UGT1A7, UGT1A8, UGT1A9

Link: http://amigo.geneontology.org/amigo/term/GO:0001523
